Organism: Homo sapiens
Source: ChEA3 tissue library, other lower GI
Content: genes co-expressed with the factor in samples of this tissue

Co-expressed genes (300):
CCL11, NCF4, JAML, CYCSP39, RASSF5, ARHGAP9, IRF8, ARHGAP4, SPI1, PLCB2, SIRPB3P, RP11-761N21.2, MXD1, NCF1C, IGHV4-31, ETS2, GATA1, HCLS1, ALOX5, LAPTM5, EHBP1L1, VSIR, HCK, FUT7, URAD,
GIMAP1-GIMAP5, ITGB2, NFKBIA, CSF2RB, CORO1A, PLN, SELE, FGD3, IL10RA, CLC, EFHD2, SMAP2, CSF1R, RASAL3, TBC1D3K, PGLYRP1, SERPINB1, IFNGR2, SOCS3, PIM1, ADH1B, CH17-60O17.5, HBEGF, CPA3, PLA2G2A,
TNFAIP3, LDHAP4, PIK3R5, RP4-641G12.4, KLF4, CD300LF, BIN2, DEFA6, BNIP5, TBC1D10C, PARVG, GMIP, FERMT3, DEFA5, CH507-42P11.8, RAC2, RPL7AP64, GRB2, ARHGAP30, CCL24, GRK2, TRIB1, PTPRE, CH17-224D4.2, ANO9,
TMC8, VASP, ITGA7, SLC2A3, DUSP5, CTSS, DUSP1, STAB1, PLEK, ARRB2, MAFK, TPSB2, DEFA1B, LINGO3, MICALL2, IQCJ-SCHIP1, GPR25, ARHGAP27, NCR2, THEMIS2, AC234582.2, CYTH1, SOWAHA, NCF1, C3orf36,
PPP1R16B, IGHV1OR16-1, PRG3, MYO1F, DCANP1, CLEC10A, TNFRSF1B, DEFA4, KLF13, LYN, CERK, C3AR1, CARMIL2, TYMP, GEM, PRKCB, NCF2, SLCO2B1, RALGDS, PFKFB3, PTGER4, ADAM8, CTSZ, SLC25A5P3, SEMA3B,
SYK, FAM30C, CD93, TPSD1, DGKZ, APOBR, CD53, TTC24, LGALS4, NBEAL2, LTA, YBX2, SLCO2A1, HLA-DPA1, PTPRH, NLRP6, FUT3, GSDMB, HK3, GPR17, SELL, HMOX1, ACOT7, CYTH4, ARHGDIB,
BCL3, SUSD6, PECAM1, C8G, VSIG4, SLC6A4, ITGAM, GPA33, CNGA3, SLC25A5, IL4R, IL2RG, MPP1, CCL21, CDC42EP5, C1QB, IGHA1, SLC7A9, TNFRSF14, MYO15B, C1QC, CASP1, AQP1, BTG2, LCP2,
PTK2B, PREX1, SIRPA, FGR, GRK5, HKDC1, KHK, DOT1L, SIRPG, LTB, RGS1, MYO18A, IL17REL, KRT20, IL7R, KIR3DL3, GPR88, SLC25A47P1, GCH1, ARHGEF1, CCR3, PTPRCAP, RP1-229K20.5, INPP5D, PHGR1,
TNIP1, OSM, FGD2, DEF6, DPEP1, GPR31, VPREB1, AKAP17A, AC255361.1, CLDN23, SRGN, DOK2, SPINK4, ALDOB, CYP27A1, CD74, MYO1G, CSF3R, PRKCD, TLDC2, MRC1, ACE, IGLL5, VDR, AC233755.2,
PLCB3, HLA-F, REG3A, LILRB3, EPB41L3, ICAM1, TREML2, MOGAT2, CARD10, NCF1B, IL32, ITGAX, PARP12, GRAMD4, PRAP1, MCL1, TMIGD3, SLA, PIM3, HLA-DRB1, NEK2P4, MFN2, REG4, TCIRG1, NIBAN1,
MISP, SORBS1, DGKQ, IL18RAP, CSRNP1, CAMK2G, SFXN3, SLC22A23, TFF3, CEACAM4, RP11-641D5.1, CXCR1, SMYD1, TMEM176B, SBDS, HES4, JUNB, ARAP1, PPIAP9, HHLA2, GLRA4, MGAT4B, ARHGAP45, SIGLEC5, RP4-640E24.1,
DGAT1, NFKBIZ, CORO7, S100A9, GALNT14, TAGAP, GIMAP6, FPR1, EEF1DP5, SYNPO, UQCRFS1, PGLYRP4, DNASE1, IGLV3-9, ATP1B3, CDX2, IL18R1, PKD1P1, SLC23A1, IL22, SAMSN1, WAS, MS4A7, JOSD1, SELPLG

Transcription factor: CEBPE (CCAAT enhancer binding protein epsilon)
